microRNA set: chr6 157473595 157476734
Species: Sus scrofa
Database: miEAA, miRBase Cluster precursor

microRNAs (2):
ssc-mir-30c-1, ssc-mir-30e
